muscle structure development (GO:0061061)
Drosophila melanogaster, FlyEnrichr library GO Biological Process GeneRIF

Set type: genes linked to the term through PubMed papers that mention both

Genes (11):
- 3772689
- aop (anterior open)
- DAAM (Dishevelled Associated Activator of Morphogenesis)
- dia (diaphanous)
- ena (enabled)
- Hand (hand)
- mir-8 (mir-8 stem loop)
- Mondo (mondo)
- Msp300 (Muscle-specific protein 300 kDa)
- robo2 (roundabout 2)
- sli (slit)
